Organism: Drosophila melanogaster
Source: FlyBase phenotype annotations (phenotypic class, or the anatomical structure affected)

Genes whose perturbation gives this phenotype (1):
- RhoGEF2 (Rho guanine nucleotide exchange factor 2): RhoGEF2<04291> (germ-line clone) PMID:15699213

Phenotype: pole cell
